Organism: Homo sapiens
Source: miEAA, GO Annotations mature

microRNAs (2):
- hsa-miR-130a-3p
- hsa-miR-27a-5p

microRNA set: cellular response to transforming growth factor beta stimulus (GO:0071560)
